Organism: Mus musculus
Source: Gene Ontology annotations
Aspect: molecular function
Evidence codes: IBA biological aspect of ancestor; IDA direct assay; IEA electronic annotation; IMP mutant phenotype; ISO sequence orthology; ISS sequence or structural similarity

Genes annotated directly (3):
- Drd2: enables, IDA PMID:11015197; IMP (occurs in dentate gyrus) PMID:11069974; IMP (occurs in hippocampus CA1) PMID:11069974; IMP (occurs in hippocampus CA3) PMID:11069974; 23 more
- Drd3: enables, IDA (occurs in islands of Calleja) PMID:7566118; IDA PMID:8700864; IDA PMID:8836575; IDA PMID:8449953; 3 more
- Drd4: enables, IMP (occurs in pyramidal neuron; occurs in frontal cortex) PMID:11356863; ISS; ISO; IEA

GO term: dopamine neurotransmitter receptor activity, coupled via Gi/Go
Combining with the neurotransmitter dopamine and activating adenylate cyclase via coupling to Gi/Go to initiate a change in cell activity.
Identifier: GO:0001591
Parent terms: is a dopamine neurotransmitter receptor activity
